Therapeutic Target Database, successful target

Drugs by highest clinical status
Approved: SBC-102 (modulator)

Function: Crucial for the intracellular hydrolysis of cholesteryl esters and triglycerides that have been internalized via receptor- mediated endocytosis of lipoprotein particles. Important in mediating the effect of LDL (low density lipoprotein) uptake on suppression of hydroxymethylglutaryl-CoA reductase and activation of endogenous cellular cholesteryl ester formation.
EC number: EC 3.1.1.13
Class: Carboxylic ester hydrolase
Synonyms: Sterol esterase; Lysosomal acid lipase/cholesteryl ester hydrolase; Lipase A; LIPA; LAL; Cholesteryl esterase; Acid cholesteryl ester hydrolase
Gene: LIPA
Target: Lysosomal acid lipase (LIPA)
